ECM Proteoglycans R-HSA-3000178
Homo sapiens, Enrichr library Reactome 2022

Set type: genes taking part in a curated pathway
Resource: https://reactome.org/download-data

Genes (55):
ITGAX, DMTF1, LAMA1, LAMA5, ITGB3, VTN, ITGB5, ITGA2B, ITGA8, LAMC1, HSPG2, MATN3, LRP4, SPARC, FMOD, ASPN, DCN, COL9A1, ITGA2, TGFB3, SERPINE1, TNR, ITGA9, HAPLN1, PTPRS,
TNXB, NCAM1, LAMB1, LAMA2, LAMA4, BGN, TNN, COMP, DSPP, LUM, TNNI3, DAG1, COL9A2, MATN4, MUSK, TGFB2, COL9A3, ITGA7, ITGAV, VCAN, ACAN, ITGB6, TGFB1, BCAN, IBSP,
NCAN, ITGB1, LMNB2, MATN1, AGRN
